Organism: Candida albicans SC5314
Source: Gene Ontology annotations
Aspect: molecular function
Evidence codes: IBA biological aspect of ancestor

Genes annotated directly (1):
- CYS4: enables, IBA

GO term: cystathionine beta-synthase activity
Catalysis of the reaction: L-serine + L-homocysteine = cystathionine + H2O.
Identifier: GO:0004122
Parent terms: is a hydro-lyase activity
